Gene set: Adrenoceptors
Species: Homo sapiens
Database: Harmonizome dataset Reactome Pathways 2024
Link: https://reactome.org/PathwayBrowser/#/R-HSA-390696
Set type: pathway
Association: protein-pathway associations from curated pathways
Measurement: association by literature curation

Genes (9):
ADRA1A ADRA1B ADRA1D ADRA2A ADRA2B ADRA2C ADRB1 ADRB2 ADRB3
